Kinase: TBK1 (TANK binding kinase 1)
Species: Homo sapiens
Database: KEA3, PhosphoSitePlus 2021 library
Content: substrates from PhosphoSitePlus

Substrates (25):
AKT1, ASB8, E2F1, ESR1, GABARAPL2, IRF3, IRF5, IRF7, MAP1LC3C, MAVS, OPTN, PBXIP1, PEBP1, PELI1, RELA, RPS6KB1, RPTOR, SIKE1, SMCR8, SQSTM1, STAT6, STING1, STX17, TBK1, TICAM1
